PPL
Homo sapiens, miEAA, NPInter mature

microRNAs (10):
hsa-miR-129-2-3p hsa-miR-145-3p hsa-miR-186-3p hsa-miR-188-3p hsa-miR-196a-3p hsa-miR-196b-3p hsa-miR-3167 hsa-miR-5195-3p hsa-miR-6866-3p hsa-miR-876-3p
